Set: ALLERGIC SENSITIZATION
Species: Homo sapiens
Database: Enrichr library GWAS Catalog 2025
Set type: genes mapped to variants associated with a trait
Resource: https://www.ebi.ac.uk/gwas

Genes (39):
BCL6 HLA-C ANAPC1 CAMK4 PSORS1C1 STAT6 NFKB1 TLR1 ADAD1 IL21 IL18RAP SNX32 FAM114A1 OVOL1 TMEM232 TLR10 WDR36 SLC41A1 IL18R1 BLTP1 BRD7 IL13 LRRC32 IL33R TSLP
COL21A1 MYC MICA HLA-DQA1 LPP IL2 EMSY SLC25A46 MICB TLR6 RORA HLA-B HLA-DQB1 FASLG
